# abnormal anterior-posterior axis, curved lateral

Organism: Xenopus laevis
Source: Xenbase phenotype annotations

Any abnormal anterior-posterior axis that is curved laterally.

Genes whose perturbation gives this phenotype (7):
- hira.L (histone cell cycle regulator L homeolog): morpholino injection PMID:22813747
- rmnd5a.L (required for meiotic nuclear division 5 homolog A L homeolog): morpholino injection PMID:35543155
- tcf15.L (transcription factor 15 L homeolog): morpholino injection PMID:26010523
- tcf15.S (transcription factor 15 S homeolog): morpholino injection PMID:26010523
- hira.S (histone cell cycle regulator S homeolog): morpholino injection PMID:22813747
- asxl3.L (ASXL transcriptional regulator 3 L homeolog): morpholino injection PMID:32132929
- rmnd5a.S (required for meiotic nuclear division 5 homolog A S homeolog): morpholino injection PMID:35543155

Identifier: XPO:0131424
Synonyms: curved lateral anterior-posterior axis
